Compound: PD089400
Species: Homo sapiens
Database: Probes & Drugs

Targets (4):
- SLC6A4 (solute carrier family 6 member 4): cellular pActivity 7.74
- CYP2D6 (cytochrome P450 family 2 subfamily D member 6 (gene/pseudogene)): biochemical pActivity 5.44
- KCNH2 (potassium voltage-gated channel subfamily H member 2): biochemical pActivity 4.96
- SLC6A2 (solute carrier family 6 member 2): cellular pActivity 7.26
